Organism: Homo sapiens
Source: TFLink, small- and large-scale evidence

Targets (1):
CDK6

Transcription factor: TRIP6 (thyroid hormone receptor interactor 6)
